Organism: Macaca mulatta
Source: Gene Ontology annotations
Aspect: biological process
Evidence codes: IEA electronic annotation

Genes annotated directly (1):
- HIF1A (hypoxia inducible factor 1 subunit alpha): involved in, IEA

Further genes annotated to more specific terms (1):
MMP12

GO term: elastin metabolic process
The chemical reactions and pathways involving elastin, a glycoprotein which is randomly coiled and crosslinked to form elastic fibers that are found in connective tissue.
Identifier: GO:0051541
Synonyms: elastin metabolism
Parent terms: is a glycoprotein metabolic process
Child terms with annotated genes: elastin catabolic process (1)
